SLC25A40 (Homo sapiens): relations recorded in MSigDB transcription factor motif sets

SLC25A40 has its expression controlled by E4F1; FOXN1; HNF1A; PAX3; SOX9.